Gene set: cellular protein complex assembly (GO:0043623)
Species: Drosophila melanogaster
Database: FlyEnrichr library GO Biological Process 2018
Set type: genes annotated to a Gene Ontology biological process

Genes (59):
Atxn7, Cand1, CCDC151, Cenp-C, CG10510, CG10958, CG11110, CG11726, CG15676, CG30259, CG41520, CG43322, CG44194, CG8176, CG9240, CIA30, cid, Clc, Cog4, COX7A, COX7AL, COX7AL2, CSN8, eIF4B, eIF4H1,
eIF4H2, Elp2, Hip1, Hsp83, l(2)41Ab, Lon, mars, mgr, Ndc1, Nup93-1, Nup93-2, Pfdn6, PI31, pnut, Pomp, Rpn10, Rpn13, Rpn6, Rpn9, Scox, Septin1, Septin2, Septin4, Septin5, Spc105R,
Srp19, Srp54k, Tbcc, tkv, Tom20, tomboy20, Tusp, unc-45, Uvrag
